Class I peroxisomal membrane protein import
Homo sapiens, miEAA, miRPathDB Reactome mature

microRNAs (6):
- hsa-miR-130a-3p
- hsa-miR-301b-3p
- hsa-miR-3666
- hsa-miR-4295
- hsa-miR-4540
- hsa-miR-5187-3p
